Disease: paroxysmal nocturnal hemoglobinuria
Species: Drosophila melanogaster
Database: Alliance of Genome Resources disease annotations
Description: An acquired hemolytic anemia that is characterized by abdominal pain, hematuria, esophageal dysmotility and thrombosis, has material basis in defect in the cell membrane glycosyl phosphatidylinositols that protect red blood cells from the innate complement immune system.
Identifier: DOID:0060284
Synonyms: cold paroxysmal hemoglobinuria; Marchiafava Micheli Syndrome; paroxysmal hemoglobinuria
Parent terms: is a myelodysplastic syndrome; is a hemoglobinuria
Evidence codes: IEA electronic annotation

Associated genes (2):
- PIG-A (Phosphatidylinositol glycan anchor biosynthesis class A): implicated via orthology, IEA based on PIGA (Hsa), SPT14 (Sce)
- PIG-T (Phosphatidylinositol glycan anchor biosynthesis class T): implicated via orthology, IEA based on PIGT (Hsa)
